Relations of Homo sapiens FAM153A in curated interaction databases, through Pathway Commons

FAM153A interacts with ANKRD13A (BioGRID) [PMID 33961781]; ANKRD13D (BioGRID) [PMID 33961781]; DHX32 (BioGRID) [PMID 33961781]; DYNLL1 (IntAct/BioGRID) [PMID 32296183]; EDC3 (BioGRID) [PMID 33961781]; FAM153B (BioGRID) [PMID 26186194, 28514442, 33961781]; FAM153CP (BioGRID) [PMID 33961781]; KIF3A (BioGRID) [PMID 33961781]; PLOD3 (BioGRID/HPRD) [PMID 16189514]; ROPN1 (IntAct/BioGRID) [PMID 32296183].